glucoside transport
Arabidopsis thaliana, Gene Ontology annotations

The directed movement of glucosides into, out of or within a cell, or between cells, by means of some agent such as a transporter or pore. Glucosides are glycosides in which the sugar group is a glucose residue.

Identifier: GO:0042946
Parent terms: is a glycoside transport
Child terms with annotated genes: beta-glucoside transport (1); (+)-abscisic acid D-glucopyranosyl ester transmembrane transport (4)
Aspect: biological process
Evidence codes: IDA direct assay

Genes annotated directly (1):
- SUC9 (sucrose-proton symporter 9): acts upstream of or within, IDA PMID:17098854

Further genes annotated to more specific terms (4):
- ABCC1 (multidrug resistance-associated protein 1)
- ABCC11 (multidrug resistance-associated protein 12)
- ABCC12 (multidrug resistance-associated protein 13)
- ABCC2 (multidrug resistance-associated protein 2)
